Organism: Homo sapiens
Source: Enrichr library Rare Diseases AutoRIF ARCHS4 Predictions
Set type: genes associated with a disease
Resource: https://amp.pharm.mssm.edu/geneshot/

Genes (200):
SPI1 ANXA11 DOCK2 GAK TYK2 PARVG ARHGAP27 SELPLG NCF4 DOK3 EHD1 TPP1 STAT6 CORO1A UNC93B1 ARRB2 CYTH1 THEMIS2 PPM1M TNFAIP2 HLA-B SIGLEC9 ITGAX SMAP2 OGFR
LILRB1 ADAM8 PILRA IL4R EHBP1L1 ELL ARAP1 GRN HLA-E CCR5 GNAI2 CD4 NCF1 PSAP CD53 TYROBP NFKB2 SH3BP1 GMIP LITAF TICAM1 HK3 PLCB2 FGR CSK
ABTB1 PPP1R18 MYO1F ARHGAP4 STXBP2 NPL LCP1 SQOR NBEAL2 OSCAR PARP10 FCGRT TGFB1 ARHGAP45 IFI30 SECTM1 ADA2 LAPTM5 LRRC25 ARPC1B RHOG TFEB IRF1 MGAT1 TLR8
CD68 IFNGR2 TNFRSF14 NCF1C TNFRSF1B STX11 AQP9 PTPN6 VASP MPEG1 TNIP1 CORO7 C5AR1 TLR2 CEBPB EFHD2 VAV1 ZC3H12A MYD88 IL10RA ITGAM SIGLEC1 CYBB LRP10 SLC43A2
SHKBP1 HLA-C TMEM127 ARHGAP30 LYN NCKAP1L CYTH4 IRF9 NADK SUN2 GPSM3 GBP2 CYBA SBNO2 HLA-A IL17RA VSIR CCR1 NOD2 MAN2B1 LGALS9 GRK2 KLF13 PIK3AP1 IL6R
EMILIN2 MVP NLRC5 FCER1G ALOX5 BCL3 TCIRG1 ADGRE5 SIPA1 NCF2 CSF2RB APBB1IP PIK3CD TAP1 MYO1G LSP1 PLEKHO1 RASSF5 RNF19B TRAF1 EVI2B AP5B1 SLC15A3 RAPGEF1 SIRPA
IRF5 MX2 PRKCD TRIM25 LILRB3 PLEKHO2 LCP2 WIPF1 ACSL1 ADCY7 APOBR RPS6KA1 FMNL1 WAS ELF4 RIN3 STK40 TYMP PIK3R5 NFAM1 NINJ1 RAC2 AOAH LILRB4 DPEP2
HLA-DRB1 MOB3A TBXAS1 CTSZ ARHGEF2 LILRB2 RELB AMPD3 LILRA6 CFP CDC42SE1 ADGRE2 CTSS PTAFR RELT ARHGEF1 HCK TOM1 HCLS1 CTDSP1 NCF1B FERMT3 MAPKAPK2 CD14 MYO9B

Set: Churg Strauss syndrome
